GO term: RNA polymerase III type 3 promoter sequence-specific DNA binding
Species: Bos taurus
Database: Gene Ontology annotations
Description: Binding to a sequence of DNA that is a part of a type 3 promoter that controls transcription by RNA polymerase III (Pol III). A type 3 Pol III promoter is composed of elements upstream of the transcription start site, including a TATA box. The human U6 snRNA gene has a type 3 promoter. Type 3 Pol III promoters have not been observed in S. cerevisiae.
Identifier: GO:0001006
Parent terms: is a RNA polymerase III cis-regulatory region sequence-specific DNA binding
Aspect: molecular function
Evidence codes: IBA biological aspect of ancestor; IEA electronic annotation; ISS sequence or structural similarity

Genes annotated directly (2):
- BRF2 (BRF2 RNA polymerase III transcription initiation factor subunit): enables, ISS; IEA
- MTOR (mechanistic target of rapamycin kinase): enables, IEA

Genes annotated directly: enables, IBA (4):
- BDP1 (B double prime 1, subunit of RNA polymerase III transcription initiation factor IIIB)
- BRF1 (BRF1 RNA polymerase III transcription initiation factor subunit)
- SNAPC3 (small nuclear RNA activating complex polypeptide 3)
- SNAPC4 (small nuclear RNA activating complex polypeptide 4)
